# NRG4

Organism: Homo sapiens
Source: miEAA, miRTarBase mature

microRNAs (29):
hsa-miR-4644 hsa-miR-30c-2-3p hsa-miR-6738-5p hsa-miR-1321 hsa-miR-194-3p hsa-miR-5693 hsa-miR-6133 hsa-miR-6758-5p hsa-miR-6878-5p hsa-miR-4739 hsa-miR-215-5p hsa-miR-4510 hsa-miR-6873-5p hsa-miR-6881-5p hsa-miR-6856-5p hsa-miR-185-5p hsa-miR-6731-5p hsa-miR-6130 hsa-miR-30c-1-3p hsa-miR-8085 hsa-miR-5194 hsa-miR-1914-3p hsa-miR-6129 hsa-miR-6127 hsa-miR-4306
hsa-miR-4756-5p hsa-miR-4276 hsa-miR-6788-5p hsa-miR-192-5p
